Leydig cell differentiation
Mus musculus, miEAA, miRPathDB GO Biological process mature

microRNAs (2):
- mmu-miR-664-3p
- mmu-miR-503-5p
